Papillary Renal Cell Carcinoma
Homo sapiens, DisGeNET, all sources

UMLS: C1306837
Class: Neoplastic Process

Score 0.3 or more (128):
MET, MITF, PRCC, VHL, TFE3, KRT7, ERBB2, GSTP1, SLC2A1, ELOC, ACHE, ACY1, ALAD, ALDH1A1, ALK, ALOX5, ALOX12B, ANXA4, APAF1, BIRC5, APRT, BCHE, CAPG, CASP2, SCARB1,
CNN2, CRABP1, CRYAB, CTSB, CTSD, DAPK1, EEF2, EPAS1, FLT1, MTOR, GJB1, GRB7, GSTM1, GSTT1, HARS1, HSPA9, HSPB1, HSPD1, IFNA2, IL4R, IL6, IL6R, IL13, KCNMA1, KRT8,
KRT32, L1CAM, LDHB, M6PR, MUC4, NF2, OGG1, PEBP1, PAK1, PDHB, PGK1, PIK3CA, POMC, PTEN, PTGS2, PVALB, RELA, RYR1, SFRP2, SLC5A3, SOD2, HNF1A, HNF1B, TGM2, TP53,
TSC1, MLLT10, KDM5C, BAP1, TAGLN2, UNC5C, CRADD, TNFSF10, FPGT, INPP4B, RPL14, ADIPOQ, ZNF536, KEAP1, CUL7, NDRG1, CPQ, BTG3, AKAP13, RNF139, PDXDC1, SYNE2, PRAME, YIPF3, PNKD,
SETD2, SHANK1, LRP1B, TET2, PBRM1, PIDD1, AP5M1, FMN2, SPTBN4, AHNAK, BIRC7, LMAN2L, CARD11, SLC49A4, NAV3, ZNF765, NLRP12, ZNF804A, CSMD3, LRRK2, ASB15, DNHD1, FAAH2, FLCN, OR4C13,
VMO1, MSGN1, FAM111B

Score 0.1 to 0.3 (5):
CDC73, FOXE1, HABP2, LMNA, MINPP1

Score below 0.1, mostly text-mined (90):
- VEGFA (vascular endothelial growth factor A)
- AMACR (alpha-methylacyl-CoA racemase)
- CD38 (CD38 molecule)
- FH (fumarate hydratase)
- KDR (kinase insert domain receptor)
- MME (membrane metalloendopeptidase)
- CA9 (carbonic anhydrase 9)
- KIT (KIT proto-oncogene, receptor tyrosine kinase)
- MYC (MYC proto-oncogene, bHLH transcription factor)
- RASSF1 (Ras association domain family member 1)
- AKT1 (AKT serine/threonine kinase 1)
- APC (APC regulator of Wnt signaling pathway)
- BRAF (B-Raf proto-oncogene, serine/threonine kinase)
- BSG (basigin (Ok blood group))
- BUB1 (BUB1 mitotic checkpoint serine/threonine kinase)
- DDR1 (discoidin domain receptor tyrosine kinase 1)
- CD47 (CD47 molecule)
- CDC34 (cell division cycle 34, ubiquitin conjugating enzyme)
- CDH1 (cadherin 1)
- CDR2 (cerebellar degeneration related protein 2)
- CMA1 (chymase 1)
- CLDN7 (claudin 7)
- ACE (angiotensin I converting enzyme)
- DHCR24 (24-dehydrocholesterol reductase)
- EGF (epidermal growth factor)
- EGFR (epidermal growth factor receptor)
- ELAVL2 (ELAV like RNA binding protein 2)
- ETFA (electron transfer flavoprotein subunit alpha)
- FGFR2 (fibroblast growth factor receptor 2)
- FOLH1 (folate hydrolase 1)
- GABPA (GA binding protein transcription factor subunit alpha)
- HIF1A (hypoxia inducible factor 1 subunit alpha)
- UBE2K (ubiquitin conjugating enzyme E2 K)
- IGFBP7 (insulin like growth factor binding protein 7)
- CD82 (CD82 molecule)
- MUC1 (mucin 1, cell surface associated)
- NFE2L2 (NFE2 like bZIP transcription factor 2)
- NONO (non-POU domain containing octamer binding)
- OAT (ornithine aminotransferase)
- TBC1D25 (TBC1 domain family member 25)
- PAX2 (paired box 2)
- CFP (complement factor properdin)
- PTK7 (protein tyrosine kinase 7 (inactive))
- PYCR1 (pyrroline-5-carboxylate reductase 1)
- SNORD15A (small nucleolar RNA, C/D box 15A)
- RRM2 (ribonucleotide reductase regulatory subunit M2)
- SFPQ (splicing factor proline and glutamine rich)
- SLC16A1 (solute carrier family 16 member 1)
- SYP (synaptophysin)
- TIMP1 (TIMP metallopeptidase inhibitor 1)
- TIMP3 (TIMP metallopeptidase inhibitor 3)
- TOP2A (DNA topoisomerase II alpha)
- XRCC1 (X-ray repair cross complementing 1)
- PAX8 (paired box 8)
- FZD1 (frizzled class receptor 1)
- CUL3 (cullin 3)
- NAPSA (napsin A aspartic peptidase)
- RALBP1 (ralA binding protein 1)
- KDM4C (lysine demethylase 4C)
- HAVCR1 (hepatitis A virus cellular receptor 1)
- UBE2S (ubiquitin conjugating enzyme E2 S)
- MCAT (malonyl-CoA-acyl carrier protein transacylase)
- MCTS1 (MCTS1 re-initiation and release factor)
- CD274 (CD274 molecule)
- APH1A (aph-1A gamma-secretase subunit)
- LARP6 (La ribonucleoprotein 6, translational regulator)
- MEG3 (maternally expressed 3)
- TWSG1 (twisted gastrulation BMP signaling modulator 1)
- KMT2C (lysine methyltransferase 2C)
- ACE2 (angiotensin converting enzyme 2)
- FBXO11 (F-box protein 11)
- SETDB2 (SET domain bifurcated histone lysine methyltransferase 2)
- SNORD35B (small nucleolar RNA, C/D box 35B)
- RIOX2 (ribosomal oxygenase 2)
- SNORD14B (small nucleolar RNA, C/D box 14B)
- SNORD14C (small nucleolar RNA, C/D box 14C)
- SNORD14D (small nucleolar RNA, C/D box 14D)
- SNORD14E (small nucleolar RNA, C/D box 14E)
- RAB37 (RAB37, member RAS oncogene family)
- MIR127 (microRNA 127)
- MIR134 (microRNA 134)
- MIR181C (microRNA 181c)
- MIR200C (microRNA 200c)
- MIR34A (microRNA 34a)
- EIF2AK4 (eukaryotic translation initiation factor 2 alpha kinase 4)
- FBXO47 (F-box protein 47)
- MIR379 (microRNA 379)
- MIR1293 (microRNA 1293)
- MIR1180 (microRNA 1180)
- MIR3199-2 (microRNA 3199-2)
